Organism: Mus musculus
Source: Gene Ontology annotations
Aspect: biological process
Evidence codes: IBA biological aspect of ancestor; IDA direct assay; IEA electronic annotation; ISO sequence orthology; ISS sequence or structural similarity

Genes annotated directly (10):
- Alox15 (arachidonate 15-lipoxygenase): involved in, ISS; IEA; ISO
- Alox12b (arachidonate 12-lipoxygenase, 12R type): involved in, IDA PMID:16129665; IBA; IEA
- Alox12 (arachidonate 12-lipoxygenase): involved in, ISS; IEA; ISO
- Cyp2c50 (cytochrome P450, family 2, subfamily c, polypeptide 50): acts upstream of or within, IDA PMID:15102943
- Cyp2c55 (cytochrome P450, family 2, subfamily c, polypeptide 55): acts upstream of or within, IDA PMID:15102943
- Aloxe3 (arachidonate lipoxygenase 3): involved in, IDA PMID:17045234; IBA; IEA; ISO
- Cyp2c54 (cytochrome P450, family 2, subfamily c, polypeptide 54): acts upstream of or within, IDA PMID:15102943
- Gstm7 (glutathione S-transferase, mu 7): involved in, IEA; ISO
- Pnpla8 (patatin-like phospholipase domain containing 8): involved in, IEA; ISO
- Alox8 (arachidonate 8-lipoxygenase): involved in, IDA PMID:9305900; IBA; IEA

Genes annotated directly: involved in, IBA (4):
Cyp4a12b, Cyp4a14, Cyp4a29, Cyp4a12a

Genes annotated directly: involved in, ISO (12):
- Cyp2j11 (cytochrome P450, family 2, subfamily j, polypeptide 11)
- Cyp2j12 (cytochrome P450, family 2, subfamily j, polypeptide 12)
- Cyp2j13 (cytochrome P450, family 2, subfamily j, polypeptide 13)
- Cyp2j5 (cytochrome P450, family 2, subfamily j, polypeptide 5)
- Cyp2j6 (cytochrome P450, family 2, subfamily j, polypeptide 6)
- Cyp2j7 (cytochrome P450, family 2, subfamily j, polypeptide 7)
- Cyp2j8 (cytochrome P450, family 2, subfamily j, polypeptide 8)
- Cyp2j9 (cytochrome P450, family 2, subfamily j, polypeptide 9)
- Ephx2 (epoxide hydrolase 2, cytoplasmic)
- Gstp1 (glutathione S-transferase, pi 1)
- Gstp2 (glutathione S-transferase, pi 2)
- Gstp3 (glutathione S-transferase pi 3)

Genes annotated directly: involved in, IBA; ISO (4):
- Cyp4a10 (cytochrome P450, family 4, subfamily a, polypeptide 10)
- Cyp4a30b (cytochrome P450, family 4, subfamily a, polypeptide 30b)
- Cyp4a31 (cytochrome P450, family 4, subfamily a, polypeptide 31)
- Cyp4a32 (cytochrome P450, family 4, subfamily a, polypeptide 32)

GO term: linoleic acid metabolic process
The chemical reactions and pathways involving linoleic acid, an unsaturated omega-6 fatty acid that has the molecular formula C18H32O2.
Identifier: GO:0043651
Synonyms: linoleic acid metabolism
Parent terms: is a long-chain fatty acid metabolic process; is a unsaturated fatty acid metabolic process; is a olefinic compound metabolic process
